MP0005502 abnormal urinary system
Mus musculus, Enrichr library MGI Mammalian Phenotype Level 3

Set type: genes associated with a phenotype

Genes (499):
Spta1 Clcn4 Gcg Arsb Cgnz1 Slc23a1 Upk3a Acadl Dnase1 Slc4a1 Aldh5a1 Slc34a3 Man2a1 Aqp2 Mtss1 Slc26a1 Tac1 Pnp Upk2 Coro1a Nfat5 Cd151 Ace RNL11 Gprc6a
Hmox1 Dbt Insr Bmp4 Nos3 Cd300lb C4b Scnn1b Cyp11b2 ALBQ7 Irs2 Pkd1 Ptnu4 Slc14a2 Hba Hps1 Itga3 Slc25a19 Junb Dio2 Kcnmb1 Anxa4 Chrm3 Ptprc Sle2
Slc5a8 Scgb1a1 Slc12a3 Pdx1 Cubn Cebpb Oat Rasgrp1 Cd59a Akr1b1 Pex2 Gamt Ncoa3 Gusb Pdcd1 Sim1 ALBQ2 BXS6 Acads Otc Hif1a Bcat2 Top3b Col2a1 Sptb
UREHR1 Ldb1 Pdss2 Clcn3 Col4a4 Casr Cfh C1qa Prkaa2 Lin7c RGSC25 Nfe2l2 Myh11 Pepd Ppp3r1 Lcat Mgat2 Agtr1a Hpd Edn1 Ptger1 Gnas Lama5 Cd2ap Cth
Slc26a6 Sirt1 Rpl22 Tiparp Lrp2 Ins2 Ednra Dio1 Wnk4 Gadd45a Myo1e Kcnj1 Kirrel1 Drd3 Mmut Rc3h1 Avpr2 Agxt Plcg2 Lyn Lpn1 Dtx1 ALBQ5 Cyp4a10 Sgp3
Neurog3 Pdgfrb Chrna3 Nck1 Ethe1 ALBQ1 Casp1 Stat3 Fasl Prkaca Fto Pah Agtr2 Vav2 Gpr132 Fbn1 Glis2 Slc1a1 Hnf1a Ins1 Dapk1 Sgpl1 Vdr Hbb Lprm3
Fermt1 Psen1 Il5ra Stk39 Fcgr2b Cdkn1c Fas Slc25a13 Bloc1s4 Pdgfb RNL20 Ednrb Dcn Sle1c Cdkn1a Cldn2 Vps33a Tns2 Ptnu1 Socs2 H2-Ab1 Atr Pcbd1 Hprt1 Wdr83
Sle7 Calca Nt5e Sctr Slc6a18 Cdk4 Slc2a9 Npr3 Scd1 Dlg1 Prkdc Trpv1 Lamc1 Slc4a8 Nba5 Aqp7 Slc22a5 Corin Eci1 Pten Slc12a1 Abca1 Mta2 Gas6 Gucy2g
Aqp1 Cx3cr1 Tnfrsf13b PRU2 Slc26a4 E2f2 Vamp8 Foxi1 Col4a5 Nedd4l Uros Hpx Fgf8 Sox9 Slc7a7 Ptpn22 Prdx6 Clcn5 Wnt3a Ignpq3 Bak1 Cxcr4 Mylk Lyst Ro60
Nos2 Agnm3 Neurod1 Ads4 Efemp1 Agnm1 Il4ppq Stzid Foxo3 Maob ALBQ3 Hps4 Spp1 Nba4 Dst Pomc Slc13a1 Cyp24a1 Esr2 Actn4 Sle3 Lbw2 Rends Nox4 Cltrn
Ua1 Aqp3 Mef2c Pi4k2a Col4a3 Mupm1 Prkcd Lrpap1 Ift88 Cys1 Cldn16 Yaail Nos1 Lamb2 CHOHR3 Bcl2l11 Ercc1 Mafb Met Cav1 Zfp950 Cd19 Slc13a2 Hps5 Hexa
Nba1 Kcnk5 Nppa Mep1a Ewsr1 Lepr Trpv6 Renbp Mpv17 Ncoa1 Alb Cd59b Hsd11b2 Scnn1g F2rl1 Ahi1 Umod Lpn2 Fxyd4 ALBQ4 Kit Cxcr3 Ephb6 Lrrk2 Yaa2
Ighm Pcca Chrnb4 Pax2 Fh1 Adipoq Fyn Scnn1a Ikzf3 Man2b1 Mt1 Slc22a8 Gck Aprt Socs1 Aqp4 Mocs1 Gpr4 Csf2 Nba3 Pxmp2 Relb Serpine1 Lat Adamts1
Flcn Slc14a1 Adora1 Nbwa2 Adm Swrl2 ALBQ6 Mrs2 Mafa cri Gcm2 P2rx4 Dh Ovol1 Lrdm1 Yaa3 Slc4a11 Tank Aqp11 Lrdm2 Cd40 Tfap2b Apoe Stat5b Cyp2j5
Slc7a9 Slc26a7 Igk bh Ccni Apcs Gna11 Bloc1s5 Chga Trim21 Tlr8 Dtnbp1 MGB Neu1 Hspa4l Esr1 Atp12a Slc34a1 Yaa4 Cldn7 Guca2b Upp1 M6pr Ptnu2 Tshz3
Cyp11b1 Nr3c2 Arhgdia Trp63 Ret Il12rb2 Pgm3 Sucnr1 Lmx1b Cyp27b1 Dnajc3 Mdk Cd180 Gstz1 Sgk1 Lxw2 Ctsa Phex Bloc1s6 Scarb2 Drd2 Arid5b Defb1 Cd63 P23-ST1
Hnrnpd Abcc4 Slc15a2 Pttg1 Ppp3ca Ca2 Nphp3 Hmbs Gcdh Abcc2 Adcy6 Hadha Mark2 Nfkb2 Nphs1 PRU1 Wnk1 Agnm2 Htr3a Slc9a3 Cd55 Ttc7 Ptgis Lgals3 Cyp4a14
Notch2 Alms1 Sle8 Thra Fgf23 Pthlh Fah Chrnb2 Abcc6 Trpv5 Gipc1 Ptgs1 Vav3 Sle12 Nphs2 Drd5 Bicc1 Slc22a12 Slc12a7 Podxl Renf2 Tns1 Idua Pou3f3 Ptgs2
Tnfaip3 Cybb Renf1 Kcnma1 Psap Nherf1 Rrm2b Aga Ifng Pkd2 Per1 Ptger3 Dab2 Cisd2 Ager CKDBP2 Ilk Txnip Sod2 Clcnka Map3k14 Fbgl1 Tfcp2l1 Wt1 Hras
Rhcg Cd1d1 Ccr2 Slc3a1 Chuk Serpinc1 Mbl1 Slc22a6 Ptpro Ren1 Pbx1 Gadd45b Mfge8 Wwtr1 Pla2g4a C1galt1 Nba2 Gne Efs Galns Os Golm1 Fn3k Uox
